Organism: Homo sapiens
Source: ChEA3 tissue library, prostate
Content: genes co-expressed with the factor in samples of this tissue

Co-expressed genes (300):
SLC30A5, PPP1R2, ZNF816, SCAMP1, ZNF550, ZNF845, YTHDF3, RP11-111F5.5, TP53TG3D, ADGRE1, RP11-73B2.6, ZFP90, H1-12P, AC092835.2, INHCAP, RP11-453E17.3, PGBD4P3, RP11-553K23.2, FBXL13, C3orf38, NKAPP1, PAIP2, ZNF718, DCP1A, ANKRD18CP,
GIMD1, RP11-141C7.5, FAM187B2P, TSTD3P, NME2P1, UBXN8, RP11-611O2.3, AL365273.1, RP11-23J9.6, FBP2, MIPEPP3, CTD-2649C14.1, RP11-605P22.1, OR6E1P, GPAA1P1, ZCCHC18, FAM91A3P, DEFB109D, AC090774.2, RP5-937E21.8, FAM91A1, ESRRAP2, DEFB109B, SPOPL, SIGLEC9,
RP11-77K12.5, RFPL1, RP11-586K12.13, RP11-407P15.1, GS1-114I9.3, RP13-210D15.4, CDX1, REG3A, RP11-402G3.5, TSSK1B, GPR79P, XX-FW81066F1.2, RP11-369J21.13, RP11-433C9.3, TMEM247, RP11-403P17.5, PGA5, FAM74A3, DEFB131A, PARP4P3, ALPI, RP11-536C10.20, GLUD1P6, RBMY2BP, RP11-123K3.4,
AC025263.3, RPL23AP51, RP11-15B24.3, SMIM10L2B, HSFY2, RP11-192I24.1, SIGLEC6, RP1-172N19.1, PPP1R2P1, CR848007.2, RP11-506K19.1, RP11-727A23.1, BBOF1, TRGV1, TRGV3, AP005242.1, TBC1D26, BCRP7, CSH1, RP11-1221G12.2, RP11-50E11.2, LINC00674, RP11-303G3.6, TCP10L, SMURF2P1,
SIGLEC22P, BPIFB9P, WFIKKN2, RAB40AL, AC004381.8, OR8T1P, IGKJ2, SMIM2, RP11-343C2.7, RP11-755J8.1, CLDN34, BMS1P21, GS1-124K5.8, TEX21P, CTD-2313N18.7, RP11-100G15.10, ANKRD62P1, AC055876.1, RP11-402G3.3, RP11-81A22.5, CTD-2285G11.1, SUGT1P3, RP11-340E6.1, RP11-382B18.5, TRGV5,
RP11-481L19.3, MRPL42P4, CSPG4P5, AC016582.2, RP11-474N8.9, CSH2, BMS1P7, CASP8AP2, IMPA1P1, AC007228.8, CTD-2547E10.6, GS1-600G8.4, RP4-809F18.1, RP11-215A19.2, IL21, ATXN3L, MRPS31P4, LDC1P, RP11-17M15.2, RP11-403I13.4, AC005779.2, RP11-342A23.1, GOLGA8M, RP11-505K9.4, AC073135.8,
CICP6, CTD-2331H12.8, RP4-614O4.11, RP11-214K3.25, RP11-536C10.12, RP13-210D15.9, RP11-104G3.2, C3orf85, CTD-2104P17.1, HCG27, ENDOU, RP11-844P9.2, RP13-228J13.10, AC010642.2, CYP4A26P, FAM238A, AC093063.2, PFN1P3, ARSLP1, ATE1OSP, MOXD2P, ANKFN1, OR2A1, RP11-98L5.5, RP11-157L3.6,
ZBTB32, GS1-259H13.13, RP1-37E16.12, ADGRG3, CTXN2, ZNF518A, RP11-697N18.3, RP11-795F19.5, ZNF512, PPP1R2P4, SAA2-SAA4, IDSP1, WEE2, OR9K1P, CREB1, FGF10, LINC03124, RP11-23J9.7, EEF1DP2, ALG10, TSSK2, C5orf67, RP13-33H18.1, SPDYE18, SYNJ2BP-COX16,
LGALS9DP, RP11-343C2.9, GOLGA2P2Y, AP002884.2, RPS4XP16, DEFB109A, RP11-885B4.2, ENPP7P7, CLEC19A, RP11-236F9.2, IGKJ1, BMS1P3, FIGNL2, WASHC2FP, RP11-27I1.4, RP11-145E5.5, RP11-15H20.8, SPTLC1P1, NRN1L, MRPL35P3, KLF17P2, TCAF2P1, ENPP7P4, ZNF705A, RP11-330M2.4,
AC093724.2, CLCP1, RP11-113C12.4, RP11-64D22.5, UGT2A3, AC023908.1, CTD-2331H12.5, TRDC, RP11-727A23.8, RP11-508N22.9, RP11-55J15.2, HMGB3P20, RAB28P5, ABCB1, DMBT1, ZBTB45P1, RP11-266K4.1, SIGLEC17P, IFITM4P, RP11-403F21.4, RP11-193F5.4, RP11-212P7.1, ENPP7P1, ANTXRLP1, CYP2G1P,
CTB-161M19.2, LA16C-60G3.6, RP11-1223D19.1, ENPP7P3, LGALS17A, OR7E101P, CCDC33, CTD-2666L21.1, GALNT11, PRSS51, RP11-1281K21.2, RP11-903H12.5, NCOR1P1, RP11-346J10.2, PLGLB2, ZCCHC12, LILRA4, RP11-166N6.3, SRP54-AS1, FAM86FP, OR2C3, NFATC3, CD99P1, AP000304.12, REP15,
MTTP, PTCHD3P1, NPM1P23, RP11-182J1.14, DPY19L4, FAM86KP, LRRC37A15P, DRICH1, PTP4A1P6, UBE2Q2P11, DASS-23B5.1, RP11-119D9.4, ITLN2, PCBP2, DGKK, GOLGA8O, UBE2Q2P6, KLRA1P, AC027682.1, CFAP47, NUPR2, OR5BT1P, IQUB, ENPP7P2, MISFA

Transcription factor: ZNF322 (zinc finger protein 322)
